chr4 36645373 36668586
Mus musculus, miEAA, miRBase Cluster precursor

microRNAs (3):
mmu-mir-873a mmu-mir-873b mmu-mir-876
